Organism: Macaca mulatta
Source: Gene Ontology annotations
Aspect: biological process
Evidence codes: IBA biological aspect of ancestor; IEA electronic annotation

Genes annotated directly (3):
- PARG (poly(ADP-ribose) glycohydrolase): involved in, IEA; IBA
- RADX (RPA1 related single stranded DNA binding protein, X-linked): involved in, IBA
- WHR1: involved in, IBA

Genes annotated directly: involved in, IEA (13):
ACTL6A, CDK9, INO80, INO80C, INO80D, NFRKB, RUVBL1, SETD7, SGF29, SIRT7, TFPT, USP1, YY1

Further genes annotated to more specific terms (136):
- TERF2IP (TERF2 interacting protein)
- UIMC1 (ubiquitin interaction motif containing 1)
- ACTB (actin beta)
- KAT7 (lysine acetyltransferase 7)
- AXIN2 (axin 2)
- HELB (DNA helicase B)
- PLK1 (polo like kinase 1)
- DYRK1A (dual specificity tyrosine phosphorylation regulated kinase 1A)
- BABAM1 (BRISC and BRCA1 A complex member 1)
- PPP4C (protein phosphatase 4 catalytic subunit)
- PRMT1 (protein arginine methyltransferase 1)
- RNF169 (ring finger protein 169)
- RNF126 (ring finger protein 126)
- FMN2 (formin 2)
- SLF1 (SMC5-SMC6 complex localization factor 1)
- SIRT6 (sirtuin 6)
- WAS (WASP actin nucleation promoting factor)
- MBTD1 (mbt domain containing 1)
- BRCA1
- EYA4 (EYA transcriptional coactivator and phosphatase 4)
- VPS72 (vacuolar protein sorting 72 homolog)
- MGMT (O-6-methylguanine-DNA methyltransferase)
- ERCC8
- PIAS4 (protein inhibitor of activated STAT 4)
- DMAP1 (DNA methyltransferase 1 associated protein 1)
- CREBBP (CREB binding protein)
- EP300 (E1A binding protein p300)
- POLQ (DNA polymerase theta)
- ZNF365 (zinc finger protein 365)
- LOC114678803
- RPS3 (ribosomal protein S3)
- XRCC1
- UCHL3 (ubiquitin C-terminal hydrolase L3)
- RAD51AP1 (RAD51 associated protein 1)
- UBE2N (ubiquitin conjugating enzyme E2 N)
- PRKDC (protein kinase, DNA-activated, catalytic subunit)
- TRIM28 (tripartite motif containing 28)
- BRD8 (bromodomain containing 8)
- HDGFL2 (HDGF like 2)
- KMT5B (lysine methyltransferase 5B)
- PRKCD (protein kinase C delta)
- SKP2 (S-phase kinase associated protein 2)
- PRKCG (protein kinase C gamma)
- FAM168A (family with sequence similarity 168 member A)
- C1QBP (complement C1q binding protein)
- EPC2 (enhancer of polycomb homolog 2)
- POT1 (protection of telomeres 1)
- MRGBP (MRG domain binding protein)
- NPAS2 (neuronal PAS domain protein 2)
- SIRT1 (sirtuin 1)
- KMT5A (lysine methyltransferase 5A)
- AUNIP (aurora kinase A and ninein interacting protein)
- HMGA2 (high mobility group AT-hook 2)
- PARPBP (PARP1 binding protein)
- SPIRE1 (spire type actin nucleation factor 1)
- SPIDR
- HELQ (helicase, POLQ like)
- SHLD2 (shieldin complex subunit 2)
- DHX9 (DExH-box helicase 9)
- KMT5C (lysine methyltransferase 5C)
- UBE2V2 (ubiquitin conjugating enzyme E2 V2)
- CYREN (cell cycle regulator of NHEJ)
- EYA1 (EYA transcriptional coactivator and phosphatase 1)
- ARID2 (AT-rich interaction domain 2)
- MAGEF1 (MAGE family member F1)
- PPP4R3A (protein phosphatase 4 regulatory subunit 3A)
- PELI1 (pellino E3 ubiquitin protein ligase 1)
- FBH1 (F-box DNA helicase 1)
- WDR48 (WD repeat domain 48)
- PARP1 (poly(ADP-ribose) polymerase 1)
- BRCC3 (BRCA1/BRCA2-containing complex subunit 3)
- WRAP53 (WD repeat containing antisense to TP53)
- AGER (advanced glycosylation end-product specific receptor)
- NBN (nibrin)
- HSF1 (heat shock transcription factor 1)
- PARP3 (poly(ADP-ribose) polymerase family member 3)
- HDAC10 (histone deacetylase 10)
- FGF10 (fibroblast growth factor 10)
- MORF4L1 (mortality factor 4 like 1)
- DDX11 (DEAD/H-box helicase 11)
- BABAM2 (BRISC and BRCA1 A complex member 2)
- RTEL1 (regulator of telomere elongation helicase 1)
- MRNIP (MRN complex interacting protein)
- SLF2 (SMC5-SMC6 complex localization factor 2)
- EP400 (E1A binding protein p400)
- FIRRM (FIGNL1 interacting regulator of recombination and mitosis)
- CCND2 (cyclin D2)
- SPIRE2 (spire type actin nucleation factor 2)
- KHDC3L (KH domain containing 3 like, subcortical maternal complex member)
- ING3 (inhibitor of growth family member 3)
- PML (PML nuclear body scaffold)
- CEBPG (CCAAT enhancer binding protein gamma)
- RPA2 (replication protein A2)
- KLHL15 (kelch like family member 15)
- MEAF6 (MYST/Esa1 associated factor 6)
- ERCC6
- FANCB (FA complementation group B)
- MAD2L2 (mitotic arrest deficient 2 like 2)
- ABRAXAS1 (abraxas 1, BRCA1 A complex subunit)
- SHLD1 (shieldin complex subunit 1)
- TMEM161A (transmembrane protein 161A)
- YEATS4 (YEATS domain containing 4)
- UBQLN4 (ubiquilin 4)
- TP53BP1 (tumor protein p53 binding protein 1)
- PPP4R3B (protein phosphatase 4 regulatory subunit 3B)
- MRE11
- DEK (DEK proto-oncogene)
- TRIM72 (tripartite motif containing 72)
- RAD50
- USP51 (ubiquitin specific peptidase 51)
- TEX15 (testis expressed 15, meiosis and synapsis associated)
- ABL1 (ABL proto-oncogene 1, non-receptor tyrosine kinase)
- FOXM1 (forkhead box M1)
- RNF8 (ring finger protein 8)
- RNF168 (ring finger protein 168)
- MORF4L2 (mortality factor 4 like 2)
- EYA2 (EYA transcriptional coactivator and phosphatase 2)
- RIF1 (replication timing regulatory factor 1)
- ACTR2 (actin related protein 2)
- SENP3 (SUMO specific peptidase 3)
- CCDC117 (coiled-coil domain containing 117)
- EYA3 (EYA transcriptional coactivator and phosphatase 3)
- FIGNL1 (fidgetin like 1)
- EGFR (epidermal growth factor receptor)
- SETMAR (SET domain and mariner transposase fusion gene)
- ATM (ATM serine/threonine kinase)
- RUVBL2 (RuvB like AAA ATPase 2)
- RAD51 (RAD51 recombinase)
- PNKP (polynucleotide kinase 3'-phosphatase)
- EPC1 (enhancer of polycomb homolog 1)
- SMCHD1 (structural maintenance of chromosomes flexible hinge domain containing 1)
- PCNA (proliferating cell nuclear antigen)
- SETD2 (SET domain containing 2, histone lysine methyltransferase)
- TIMELESS (timeless circadian regulator)
- KAT5 (lysine acetyltransferase 5)
- CGAS (cyclic GMP-AMP synthase)

GO term: regulation of DNA repair
Any process that modulates the frequency, rate or extent of DNA repair.
Identifier: GO:0006282
Parent terms: is a regulation of DNA metabolic process; is a regulation of cellular response to stress
Regulates: regulates DNA repair
Child terms with annotated genes: regulation of mismatch repair (3); negative regulation of DNA repair (32); positive regulation of DNA repair (105); regulation of single strand break repair (1); regulation of base-excision repair (4); regulation of double-strand break repair (107); regulation of nucleotide-excision repair (4)
